Organism: Homo sapiens
Source: Gene Ontology annotations
Aspect: biological process
Evidence codes: IBA biological aspect of ancestor; IDA direct assay; IEA electronic annotation; IMP mutant phenotype; TAS traceable author statement

Genes annotated directly (10):
- GFPT1 (glutamine--fructose-6-phosphate transaminase 1): involved in, IMP PMID:26887390; IDA PMID:35229715; TAS; IBA; 1 more
- GNPNAT1 (glucosamine-phosphate N-acetyltransferase 1): involved in, IEA
- NAGK (N-acetylglucosamine kinase): involved in, IMP PMID:34844667
- AMDHD2 (amidohydrolase domain containing 2): involved in, TAS
- GNPDA1 (glucosamine-6-phosphate deaminase 1): involved in, IMP PMID:26887390; IEA
- GNPDA2 (glucosamine-6-phosphate deaminase 2): involved in, IMP PMID:26887390; IEA
- UAP1: involved in, TAS PMID:9603950; IBA; IEA
- GFPT2 (glutamine--fructose-6-phosphate transaminase 2): involved in, IDA PMID:35229715; TAS; IBA; IEA
- PGM3 (phosphoglucomutase 3): involved in, IMP PMID:24589341; TAS; IBA; IEA
- UAP1L1: involved in, IBA

GO term: UDP-N-acetylglucosamine biosynthetic process
The chemical reactions and pathways resulting in the formation of UDP-N-acetylglucosamine, a substance composed of N-acetylglucosamine, a common structural unit of oligosaccharides, in glycosidic linkage with uridine diphosphate.
Identifier: GO:0006048
Synonyms: UDP-GlcNAc biosynthesis; UDP-GlcNAc biosynthetic process; UDP-N-acetylglucosamine anabolism; UDP-N-acetylglucosamine biosynthesis; UDP-N-acetylglucosamine formation; UDP-N-acetylglucosamine synthesis
Parent terms: is a UDP-N-acetylglucosamine metabolic process; is a nucleotide-sugar biosynthetic process; is a amino sugar biosynthetic process
